GO term: desmosome
Species: Gallus gallus
Database: Gene Ontology annotations
Description: A cell-cell junction in which: on the cytoplasmic surface of each interacting plasma membrane is a dense plaque composed of a mixture of intracellular anchor proteins; a bundle of keratin intermediate filaments is attached to the surface of each plaque; transmembrane adhesion proteins of the cadherin family bind to the plaques and interact through their extracellular domains to hold the adjacent membranes together by a Ca2+-dependent mechanism.
Identifier: GO:0030057
Synonyms: macula adherens; spot desmosome
Parent terms: is a cell-cell junction
Child terms with annotated genes: outer dense plaque of desmosome (2); inner dense plaque of desmosome (2)
Aspect: cellular component
Evidence codes: IBA biological aspect of ancestor; IEA electronic annotation; ISS sequence or structural similarity

Genes annotated directly (4):
- DSC1 (desmocollin 1): is active in, IBA | located in, IEA
- CDH2 (cadherin 2): located in, ISS; IEA
- DSG2 (desmoglein 2): is active in, IBA | located in, IEA
- DSG4 (desmoglein 4): is active in, IBA | located in, IEA

Genes annotated directly: located in, IEA (17):
CDH1, PERPA, POF1B, JUP, DSP, KLHL24, KAZN, B4GALT1, PKP2, PKP3, JAM3, PPL, PNN, PKP1, EVPL, XIRP1, PERPB

Further genes annotated to more specific terms (2):
ACTN1, VCL
